Organism: Canis lupus familiaris
Source: Gene Ontology annotations
Aspect: biological process
Evidence codes: IBA biological aspect of ancestor; IEA electronic annotation

Genes annotated directly (1):
- IER3 (immediate early response 3): involved in, IBA

Genes annotated directly: involved in, IEA (17):
- ABRAXAS1 (abraxas 1, BRCA1 A complex subunit)
- CDK5RAP3 (CDK5 regulatory subunit associated protein 3)
- UIMC1 (ubiquitin interaction motif containing 1)
- FOXN3 (forkhead box N3)
- BRCA1 (BRCA1 DNA repair associated)
- BLM (BLM RecQ like helicase)
- LOC610150 (lys-63-specific deubiquitinase BRCC36-like)
- BABAM2 (BRISC and BRCA1 A complex member 2)
- NBN (nibrin)
- FUNDC2 (FUN14 domain containing 2)
- DONSON (DNA replication fork stabilization factor DONSON)
- RINT1 (RAD50 interactor 1)
- NOP53 (NOP53 ribosome biogenesis factor)
- PLK1 (polo like kinase 1)
- TAOK2 (TAO kinase 2)
- BRSK1 (BR serine/threonine kinase 1)
- ATM (ATM serine/threonine kinase)

Genes annotated directly: involved in, IBA; IEA (8):
- TICRR (TOPBP1 interacting checkpoint and replication regulator)
- TOPBP1 (DNA topoisomerase II binding protein 1)
- MRNIP (MRN complex interacting protein)
- MRE11 (MRE11 homolog, double strand break repair nuclease)
- DTL (denticleless E3 ubiquitin protein ligase homolog)
- CLSPN (claspin)
- BABAM1 (BRISC and BRCA1 A complex member 1)
- CDK1 (cyclin dependent kinase 1)

GO term: mitotic G2 DNA damage checkpoint signaling
A mitotic cell cycle checkpoint that detects and negatively regulates progression through the G2/M transition of the cell cycle in response to DNA damage.
Identifier: GO:0007095
Synonyms: G2/M transition DNA damage checkpoint; mitotic cell cycle G2/M transition DNA damage checkpoint; mitotic G2 DNA damage checkpoint; signal transduction involved in G2 DNA damage checkpoint; signal transduction involved in G2/M transition DNA damage checkpoint; signal transduction involved in mitotic G2 DNA damage checkpoint
Parent terms: is a mitotic DNA damage checkpoint signaling; is a mitotic G2/M transition checkpoint
